Bluetongue virus 13 (isolate 13B89Z): curated Gene Ontology annotations
Source: UniProt-GOA
Evidence codes: EXP inferred from experiment; ISS sequence or structural similarity

ATP hydrolysis activity (molecular function, GO:0016887)
- Segment-9 (Protein NS4): enables, ISS

host cell cytoplasm (cellular component, GO:0030430)
- Segment-9: located in, EXP PMID:22022432

host cell nucleus (cellular component, GO:0042025)
- Segment-9: located in, EXP PMID:22022432
